Organism: Homo sapiens
Source: singleCellBase
Tissue: Eye or Liver

Markers, PMID 31980621 (1):
- FGF7 (fibroblast growth factor 7)

Cell type: Fibroblasts, Eye or Liver
Papers: Single-cell analysis reveals new evolutionary complexity in uveal melanoma
